Gene list: app
Species: Homo sapiens
Database: Harmonizome dataset GeneRIF Biological Term Annotations
Description: amyloid beta (A4) precursor protein. This gene encodes a cell surface receptor and transmembrane precursor protein that is cleaved by secretases to form a number of peptides. Some of these peptides are secreted and can bind to the acetyltransferase complex APBB1/TIP60 to promote transcriptional activation, while others form the protein basis of the amyloid plaques found in the brains of patients with Alzheimer disease. In addition, two of the peptides are antimicrobial peptides, having been shown to have bacteriocidal and antifungal activities. Mutations in this gene have been implicated in autosomal dominant Alzheimer disease and cerebroarterial amyloidosis (cerebral amyloid angiopathy). Multiple transcript variants encoding several different isoforms have been found for this gene. [provided by RefSeq, Aug 2014] (NCBI Entrez Gene Database, 351)
Set type: biological term
Association: gene-biological term associations from literature-supported statements describing functions of genes
Measurement: association by literature curation

Genes (143):
ACE, ACHE, ACO1, ADAM10, ADAM17, AKT1, ANXA4, APBA1, APBA2, APBA3, APBB1, APBB2, APH1A, APLP1, APLP2, APOE, APP, ARRB2, ATXN1, BACE1, BACE2, BAX, BECN1, CAPN1, CASP1,
CCL2, CD14, CGB5, CHAT, CHRNA3, CHRNA7, COPS5, CSF2, CST3, CTSB, CTSD, CUTA, DAB1, DDX6, DNM2, DNMBP, DPYSL2, DYRK1A, EGFR, EIF4A1, ENPEP, F12, FBXL2, FLOT1, FLOT2,
FMR1, FYN, GAS1, GGA1, GGA3, GPR3, GRM3, GSK3B, GULP1, HAP1, HNRNPC, HSPD1, HTRA2, IGF1, IL1R2, IL1RN, ITM2B, KAT5, KLC1, LDLR, LRP1, LRP10, LRP1B, LRP8, LRRTM3,
MAPK8IP1, MAPT, MED12, MEP1B, MIR101-1, MIR124-1, MYH10, NCAM1, NCSTN, NECAB3, NEWENTRY, NFIL3, NME2, NOS3, NOTCH1, NPC1, OCIAD2, OPRD1, PCSK9, PDE5A, PICALM, PIN1, PLD3, PPARG, PRKCA,
PRKCE, PRNP, PSEN1, PSEN2, PSENEN, PTGS2, RAB3A, RAB5A, RAB6A, RANBP9, RBPJ, RELA, RELN, ROCK2, RTN4, S100A9, S100B, SHC1, SLC36A1, SNX33, SNX6, SOD1, SORL1, SORT1, SP1,
STX1A, STXBP1, SYVN1, TFAP2A, TGFBR2, TM2D1, TNF, TNFRSF21, TP53BP2, TSPAN12, UBQLN1, VDAC1, VEGFA, VPS35, VRK1, XPNPEP1, XPNPEP2, ZC3H12A
